# Amyloid Neuropathy

Organism: Homo sapiens
Source: Harmonizome dataset DisGeNET Gene-Disease Associations
Set type: disease
Association: gene-disease associations curated from genetic association studies
Measurement: genetic association by data aggregation from genome-wide association and other genetic association studies

Genes (21):
SAA2, FGA, LYZ, LECT2, APCS, GSN, MEFV, RBP4, APOE, TNFRSF1A, GEM, TTR, KIR3DL1, LGALS3, VEGFA, APOA1, FCGRT, SLC7A7, NLRP3, IL1RN, SAA1

Link: https://www.disgenet.org/browser/0/1/0/C4551500
